# Fontaine progeroid syndrome

Organism: Homo sapiens
Source: Alliance of Genome Resources disease annotations
Evidence codes: IAGP association of genotype and phenotype

A progeroid syndrome that is characterized by poor growth, abnormal skeletal features, and distinctive craniofacial features with sagging, thin skin, and decreased subcutaneous fat suggesting an aged appearance that is most pronounced in infancy and improves with time and that has material basis in heterozygous mutation in the SLC25A24 gene on chromosome 1p36.

Associated genes (1):
- SLC25A24 (solute carrier family 25 member 24): implicated, IAGP

Identifier: DOID:0051067
Synonyms: Congenital Progeroid Syndrome, Petty Type; CRANIOFACIAL DYSOSTOSIS, HYPERTRICHOSIS, HYPOPLASIA OF LABIA MAJORA, DENTAL AND EYE ANOMALIES, PATENT DUCTUS ARTERIOSUS, AND NORMAL INTELLIGENCE; Craniofacial dysostosis, patent ductus arteriosus, hypertrichosis, hypoplasia of labia majora, dental and eye anomalies; Fontaine Progeroid Syndrome; FPS; GCM syndrome
Parent terms: is a patent ductus arteriosus; is a progeria; is a hypertrichosis; is a Growth Disorders; is a Multiple Abnormalities; is a Craniofacial Abnormalities
